GO term: signaling
Species: Canis lupus familiaris
Database: Gene Ontology annotations
Description: The entirety of a process in which information is transmitted within a biological system. This process begins with an active signal and ends when a cellular response has been triggered.
Identifier: GO:0023052
Synonyms: biological signaling; signaling process; signalling
Parent terms: is a regulation of biological process
Child terms with annotated genes: signal transduction (3779); cell-cell signaling (357); extracellular matrix-cell signaling (3)
Aspect: biological process
Further genes annotated only to more specific terms: 3944
Evidence codes: IBA biological aspect of ancestor; IEA electronic annotation; ISS sequence or structural similarity

Genes annotated directly (3):
- APPL2 (adaptor protein, phosphotyrosine interacting with PH domain and leucine zipper 2): involved in, IBA; IEA
- APPL1 (adaptor protein, phosphotyrosine interacting with PH domain and leucine zipper 1): involved in, IBA; IEA
- CCL3 (chemokine (C-C motif) ligand 3): involved in, ISS

Genes annotated directly: involved in, IEA (26):
- ACVR2B (activin A receptor type 2B)
- DLGAP2 (DLG associated protein 2)
- GRM8 (glutamate metabotropic receptor 8)
- TGFB2 (transforming growth factor beta 2)
- GHSR (growth hormone secretagogue receptor)
- CNR2 (cannabinoid receptor 2)
- GPR176 (G protein-coupled receptor 176)
- EFNA4 (ephrin A4)
- EFNA2 (ephrin A2)
- RAB11FIP2 (RAB11 family interacting protein 2)
- MLNR (motilin receptor)
- DLGAP4 (DLG associated protein 4)
- GRM6 (glutamate metabotropic receptor 6)
- GRM4 (glutamate metabotropic receptor 4)
- FSHB (follicle stimulating hormone subunit beta)
- ACVR2A (activin A receptor type 2A)
- DLGAP3 (DLG associated protein 3)
- DLGAP1 (DLG associated protein 1)
- DLGAP5 (DLG associated protein 5)
- CRB1 (crumbs cell polarity complex component 1)
- GRM7 (glutamate metabotropic receptor 7)
- PDGFB (platelet derived growth factor subunit B)
- CPE (carboxypeptidase E)
- TSPAN32 (tetraspanin 32)
- EFNA5 (ephrin A5)
- CCR5 (C-C motif chemokine receptor 5)
